GABA-ergic synapse
Danio rerio, Gene Ontology annotations

A synapse that uses GABA as a neurotransmitter. These synapses are typically inhibitory.

Identifier: GO:0098982
Parent terms: is a synapse
Aspect: cellular component
Evidence codes: IBA biological aspect of ancestor

Genes annotated directly: is active in, IBA (17):
bsnb, gabrb1, gabrb2a, gabrb3, gabrb4, gabrd, gabrr1, gabrr2a, gabrr3b, LOC563017, nxph1, nxph2a, nxph2b, nxph4, pclob, slitrk1, slitrk3b
